Organism: Gallus gallus
Source: Gene Ontology annotations
Aspect: molecular function
Evidence codes: IBA biological aspect of ancestor; IEA electronic annotation

Genes annotated directly (3):
- PDGFRB: enables, IEA
- KDR (kinase insert domain receptor): enables, IEA
- NRP1 (neuropilin 1): enables, IBA; IEA

GO term: vascular endothelial growth factor binding
Binding to a vascular endothelial growth factor.
Identifier: GO:0038085
Synonyms: VEGF binding
Parent terms: is a growth factor binding
